MRPL42 (Homo sapiens): relations recorded in curated interaction databases

MRPL42 interacts with AARS2 (BioGRID) [PMID 34079125]; ABT1 (BioGRID) [PMID 33961781]; ACAA1 (IntAct/BioGRID) [PMID 28514442, 33961781]; ACAD9 (BioGRID) [PMID 32877691]; ADSS2 (BioGRID) [PMID 33961781]; ALCAM (BioGRID) [PMID 33961781]; AP3B1 (BioGRID) [PMID 33961781]; APEX1 (BioGRID) [PMID 28986522]; ARFIP1 (BioGRID) [PMID 33961781]; ARHGAP18 (BioGRID) [PMID 33961781]; ARPC2 (BioGRID) [PMID 35271311]; ATAD3A (IntAct) [PMID 22453275]; ATP5PB (BioGRID) [PMID 22939629]; AUH (BioGRID) [PMID 32877691]; AURKAIP1 (IntAct) [PMID 32737313]; C1QBP (BioGRID) [PMID 32877691]; CASQ2 (BioGRID) [PMID 26186194]; CCDC6 (BioGRID) [PMID 33961781]; CHCHD1 (IntAct/BioGRID) [PMID 32737313, 32877691]; CLUH (BioGRID) [PMID 33961781]; COX8A (BioGRID) [PMID 34079125]; CS (BioGRID) [PMID 32877691, 34079125]; CSE1L (BioGRID) [PMID 33961781]; CYB5B (BioGRID) [PMID 22939629]; CYRIB (BioGRID) [PMID 33961781].
MRPL42 interacts with DAP3 (IntAct) [PMID 32737313]; DBNL (BioGRID) [PMID 33961781]; DDX28 (BioGRID) [PMID 22939629, 32877691]; DIS3 (BioGRID) [PMID 33961781]; DLD (BioGRID) [PMID 22939629]; EDC3 (BioGRID) [PMID 33961781]; EEF1A1 (IntAct/BioGRID/HPRD) [PMID 16169070, 33961781]; EIF2AK2 (BioGRID) [PMID 33961781]; ELP1 (IntAct/BioGRID/HPRD) [PMID 16169070]; EXD2 (BioGRID) [PMID 32877691]; FAHD1 (BioGRID) [PMID 33961781]; FAM120A (BioGRID) [PMID 33961781]; FASTKD2 (BioGRID) [PMID 32877691]; FASTKD3 (BioGRID) [PMID 32877691]; FASTKD5 (BioGRID) [PMID 32877691]; FUBP1 (BioGRID) [PMID 22939629]; GADD45GIP1 (IntAct/BioGRID) [PMID 25278503, 28514442, 28892042, 32737313, 33961781]; GATC (IntAct/BioGRID) [PMID 28514442, 33961781]; GATD3 (BioGRID) [PMID 32877691]; GEMIN5 (BioGRID) [PMID 33961781]; GFM1 (IntAct/BioGRID) [PMID 32737313, 32877691]; GFM2 (BioGRID) [PMID 32877691]; GLS (BioGRID) [PMID 33961781]; GNL1 (BioGRID) [PMID 33961781]; GNL3 (BioGRID) [PMID 33961781].
MRPL42 interacts with GRSF1 (BioGRID) [PMID 29395067, 32877691]; GTF2F1 (BioGRID) [PMID 33961781]; GTF2I (BioGRID) [PMID 33961781]; H1-6 (BioGRID) [PMID 33961781]; H1-7 (BioGRID) [PMID 33961781]; HDLBP (BioGRID) [PMID 33961781]; HGS (BioGRID) [PMID 33961781]; HINT2 (BioGRID) [PMID 32877691]; HNRNPC (BioGRID) [PMID 22939629]; HNRNPL (BioGRID) [PMID 28611215]; HNRNPR (BioGRID) [PMID 22939629]; HNRNPU (BioGRID) [PMID 22939629, 33961781]; HSPD1 (IntAct/BioGRID) [PMID 29568061]; IDE (BioGRID) [PMID 33961781]; IDH2 (BioGRID) [PMID 33961781]; IGF2BP3 (BioGRID) [PMID 33961781]; ILF3 (BioGRID) [PMID 22939629]; IST1 (BioGRID) [PMID 33961781]; KLC2 (BioGRID) [PMID 33961781]; LCN1 (BioGRID) [PMID 33961781]; LIN28A (BioGRID) [PMID 33961781]; LRPPRC (BioGRID) [PMID 32877691]; LSM14A (BioGRID) [PMID 35271311]; MALSU1 (IntAct/BioGRID) [PMID 28514442, 28892042, 33961781]; MCMBP (BioGRID) [PMID 33961781].
MRPL42 interacts with MCUB (BioGRID) [PMID 32877691]; MDH2 (BioGRID) [PMID 32877691]; METTL15 (BioGRID) [PMID 32877691]; METTL17 (BioGRID) [PMID 32877691]; MGST3 (IntAct) [PMID 29568061]; MIEF1 (IntAct) [PMID 28892042]; MRM1 (BioGRID) [PMID 29568061]; MRM3 (IntAct/BioGRID) [PMID 28514442, 33961781]; MRPL1 (IntAct/BioGRID) [PMID 26496610, 28514442, 33961781]; MRPL10 (IntAct/BioGRID) [PMID 25278503, 28514442, 28892042, 32737313, 33961781]; MRPL11 (IntAct/BioGRID) [PMID 25278503, 28514442, 28892042, 32737313, 32877691, 33961781]; MRPL12 (IntAct/BioGRID) [PMID 22939629, 28514442, 32737313, 33961781]; MRPL13 (IntAct/BioGRID) [PMID 22939629, 25278503, 28514442, 28892042, 32737313, 33961781]; MRPL14 (IntAct) [PMID 25278503, 28892042, 32737313]; MRPL15 (IntAct/BioGRID) [PMID 25278503, 28514442, 28892042, 32737313, 33961781]; MRPL16 (IntAct/BioGRID) [PMID 25278503, 28514442, 28892042, 32737313, 33961781]; MRPL17 (IntAct/BioGRID) [PMID 25278503, 28514442, 28892042, 32737313, 33961781]; MRPL18 (IntAct/BioGRID) [PMID 25278503, 28514442, 28892042, 33961781]; MRPL19 (IntAct/BioGRID) [PMID 25278503, 28514442, 28892042, 32737313, 33961781]; MRPL2 (IntAct/BioGRID) [PMID 25278503, 28514442, 28892042, 32737313, 33961781]; MRPL20 (IntAct/BioGRID) [PMID 25278503, 28514442, 28892042, 32737313, 33961781]; MRPL21 (IntAct/BioGRID) [PMID 25278503, 28514442, 28892042, 32737313, 33961781]; MRPL22 (IntAct/BioGRID) [PMID 25278503, 28514442, 28892042, 33961781]; MRPL23 (IntAct/BioGRID) [PMID 22939629, 25278503, 28892042, 32737313, 33961781]; MRPL24 (IntAct/BioGRID) [PMID 25278503, 28514442, 28892042, 32737313, 33961781].
MRPL42 interacts with MRPL27 (IntAct/BioGRID) [PMID 25278503, 28514442, 28892042, 32737313, 33961781]; MRPL28 (IntAct/BioGRID) [PMID 25278503, 28514442, 28892042, 32737313, 33961781]; MRPL3 (IntAct/BioGRID) [PMID 22939629, 25278503, 28514442, 28892042, 32737313, 33961781]; MRPL30 (IntAct/BioGRID) [PMID 25278503, 28514442, 28892042, 32737313, 33961781]; MRPL32 (IntAct/BioGRID) [PMID 22939629, 25278503, 28514442, 28892042, 32737313, 33961781]; MRPL33 (IntAct/BioGRID) [PMID 25278503, 28514442, 28892042, 32737313, 33961781]; MRPL34 (IntAct/BioGRID) [PMID 25278503, 28514442, 28892042, 32737313]; MRPL35 (IntAct/BioGRID) [PMID 25278503, 28514442, 28892042, 32737313, 33961781]; MRPL36 (IntAct) [PMID 25278503, 28892042, 32737313]; MRPL37 (IntAct/BioGRID) [PMID 22939629, 25278503, 26186194, 28892042, 32737313, 33961781]; MRPL38 (IntAct/BioGRID) [PMID 25278503, 28514442, 28892042, 32737313, 33961781]; MRPL39 (IntAct/BioGRID) [PMID 25278503, 26186194, 28514442, 28892042, 32737313, 33961781]; MRPL4 (IntAct/BioGRID) [PMID 25278503, 26186194, 28514442, 28892042, 32737313, 33961781]; MRPL40 (IntAct/BioGRID) [PMID 22939629, 25278503, 28514442, 28892042, 32737313, 33961781]; MRPL41 (IntAct/BioGRID) [PMID 22939629, 25278503, 28514442, 28892042, 32737313, 33961781]; MRPL43 (IntAct/BioGRID) [PMID 25278503, 26186194, 28514442, 28892042, 32737313, 33961781]; MRPL44 (IntAct/BioGRID) [PMID 22939629, 25278503, 28514442, 28892042, 32737313, 33961781]; MRPL45 (IntAct/BioGRID) [PMID 25278503, 28514442, 28892042, 32737313, 33961781]; MRPL46 (IntAct/BioGRID) [PMID 25278503, 28514442, 28892042, 32737313, 33961781]; MRPL47 (IntAct/BioGRID) [PMID 25278503, 26186194, 28514442, 28892042, 32737313, 33961781]; MRPL48 (IntAct/BioGRID) [PMID 25278503, 28514442, 28892042, 32737313, 33961781]; MRPL49 (IntAct/BioGRID) [PMID 25278503, 28514442, 28892042, 32737313, 33961781]; MRPL50 (IntAct/BioGRID) [PMID 25278503, 26496610, 28514442, 28892042, 32737313, 33961781]; MRPL51 (IntAct/BioGRID) [PMID 25278503, 28514442, 28892042, 32737313, 33961781]; MRPL52 (IntAct/BioGRID) [PMID 25278503, 28892042, 33961781].
MRPL42 interacts with MRPL53 (IntAct/BioGRID) [PMID 25278503, 28892042, 32737313, 33961781]; MRPL54 (IntAct/BioGRID) [PMID 28892042, 32737313, 33961781]; MRPL55 (IntAct/BioGRID) [PMID 28514442, 28892042, 32737313, 33961781]; MRPL57 (IntAct/BioGRID) [PMID 25278503, 28514442, 28892042, 32737313, 33961781]; MRPL58 (IntAct/BioGRID) [PMID 22939629, 25278503, 28514442, 28892042, 32737313, 32877691 and 1 more]; MRPL9 (IntAct/BioGRID) [PMID 25278503, 26496610, 28514442, 28892042, 32737313, 33961781]; MRPS10 (IntAct) [PMID 32737313]; MRPS11 (IntAct) [PMID 32737313]; MRPS12 (IntAct/BioGRID) [PMID 32737313, 32877691]; MRPS14 (IntAct) [PMID 32737313]; MRPS15 (IntAct) [PMID 32737313]; MRPS16 (IntAct) [PMID 32737313]; MRPS17 (IntAct) [PMID 32737313]; MRPS18A (IntAct/BioGRID) [PMID 25278503, 28514442, 28892042, 32737313, 33961781]; MRPS18B (IntAct) [PMID 32737313]; MRPS18C (IntAct) [PMID 32737313]; MRPS2 (IntAct) [PMID 32737313]; MRPS21 (IntAct) [PMID 32737313]; MRPS22 (IntAct) [PMID 32737313]; MRPS23 (IntAct) [PMID 32737313]; MRPS24 (IntAct) [PMID 32737313]; MRPS25 (IntAct) [PMID 32737313]; MRPS26 (IntAct/BioGRID) [PMID 22939629, 32737313, 32877691]; MRPS27 (IntAct) [PMID 32737313]; MRPS28 (IntAct/BioGRID) [PMID 22939629, 32737313].
MRPL42 interacts with MRPS30 (IntAct/BioGRID) [PMID 25278503, 26186194, 28514442, 28892042, 32737313, 33961781]; MRPS31 (IntAct) [PMID 32737313]; MRPS33 (IntAct) [PMID 32737313]; MRPS34 (IntAct) [PMID 32737313]; MRPS35 (IntAct/BioGRID) [PMID 22939629, 32737313]; MRPS5 (IntAct) [PMID 32737313]; MRPS6 (IntAct) [PMID 32737313]; MRPS7 (IntAct) [PMID 32737313]; MRPS9 (IntAct/BioGRID) [PMID 22939629, 32737313]; MRRF (BioGRID) [PMID 32877691]; MSI1 (BioGRID) [PMID 33961781]; MTERF3 (BioGRID) [PMID 32877691, 33961781]; MTFMT (BioGRID) [PMID 32877691]; MTIF2 (BioGRID) [PMID 32877691]; MTIF3 (BioGRID) [PMID 32877691]; MTRES1 (BioGRID) [PMID 32877691]; MTRF1 (BioGRID) [PMID 32877691]; MTRF1L (BioGRID) [PMID 32877691]; MTRFR (BioGRID) [PMID 32877691]; MYC (BioGRID) [PMID 35013218]; MYCN (BioGRID) [PMID 35013218]; NAA10 (BioGRID) [PMID 33961781]; NAA15 (BioGRID) [PMID 33961781]; NCAPD2 (BioGRID) [PMID 33961781]; NCAPG (BioGRID) [PMID 33961781].
MRPL42 interacts with NDUFAB1 (IntAct) [PMID 28892042]; NEIL1 (BioGRID) [PMID 33961781]; NGRN (IntAct/BioGRID) [PMID 28514442, 32877691, 33961781]; NIBAN2 (BioGRID) [PMID 33961781]; NMD3 (BioGRID) [PMID 33961781]; NOMO1 (BioGRID) [PMID 33961781]; NSUN2 (BioGRID) [PMID 33961781]; OGFOD1 (BioGRID) [PMID 33961781]; OSBPL8 (BioGRID) [PMID 33961781]; OXA1L (BioGRID) [PMID 33961781]; OXSR1 (BioGRID) [PMID 33961781]; PAPOLA (BioGRID) [PMID 33961781]; PBK (BioGRID) [PMID 33961781]; PDHA1 (BioGRID) [PMID 34079125]; PDK1 (IntAct/BioGRID) [PMID 29568061]; PDLIM1 (BioGRID) [PMID 33961781]; PDS5A (BioGRID) [PMID 33961781]; PGRMC2 (BioGRID) [PMID 33961781]; PMPCA (BioGRID) [PMID 32877691]; PMPCB (BioGRID) [PMID 32877691]; PNPT1 (BioGRID) [PMID 33961781]; PPP1R12A (BioGRID) [PMID 33961781]; PPP1R8 (BioGRID) [PMID 33961781]; PPP4R3A (BioGRID) [PMID 33961781]; PRPF40A (BioGRID) [PMID 33961781].
MRPL42 interacts with PRR3 (BioGRID) [PMID 33961781]; PTCD1 (BioGRID) [PMID 33961781]; PTCD3 (IntAct) [PMID 32737313]; PTPN11 (BioGRID) [PMID 33961781]; PTRH2 (BioGRID) [PMID 33961781]; PUS1 (BioGRID) [PMID 33961781]; RASA1 (IntAct/BioGRID) [PMID 31980649]; RBM12 (BioGRID) [PMID 33961781]; RBM25 (BioGRID) [PMID 33961781]; RBM26 (BioGRID) [PMID 33961781]; RBM47 (BioGRID) [PMID 33961781]; RBMS2 (BioGRID) [PMID 33961781]; RBMS3 (BioGRID) [PMID 33961781]; RHOG (BioGRID) [PMID 31871319]; RIGI (BioGRID) [PMID 32513696]; RPL13 (BioGRID) [PMID 26186194]; RPL17 (BioGRID) [PMID 33961781]; RPL19 (BioGRID) [PMID 33961781]; RPL27A (BioGRID) [PMID 33961781]; RPL35 (BioGRID) [PMID 33961781]; RPL37 (BioGRID) [PMID 33961781]; RPL6 (BioGRID) [PMID 26186194]; RPUSD4 (BioGRID) [PMID 32877691]; S100A2 (BioGRID) [PMID 33961781]; SF3A1 (BioGRID) [PMID 33961781].
MRPL42 interacts with SFXN1 (BioGRID) [PMID 33961781]; SIRT3 (IntAct/BioGRID) [PMID 28514442, 33961781]; SLIRP (BioGRID) [PMID 32877691]; SNX1 (BioGRID) [PMID 33961781]; SNX2 (BioGRID) [PMID 33961781]; SNX27 (BioGRID) [PMID 33961781]; SRRT (BioGRID) [PMID 33961781]; SRSF3 (BioGRID) [PMID 33961781]; SRSF7 (BioGRID) [PMID 33961781]; SSBP1 (BioGRID) [PMID 32877691]; STK26 (BioGRID) [PMID 33961781]; SUPT5H (BioGRID) [PMID 33961781]; SYMPK (BioGRID) [PMID 33961781]; SYNJ2BP (BioGRID) [PMID 33961781]; TACO1 (BioGRID) [PMID 32877691]; TBRG4 (BioGRID) [PMID 32877691]; TEPSIN (IntAct) [PMID 32073997]; TFAM (BioGRID) [PMID 32877691]; TMEM70 (BioGRID) [PMID 32877691]; TOMM40 (BioGRID) [PMID 33961781]; TRAP1 (BioGRID) [PMID 34079125]; TRIP10 (BioGRID) [PMID 33961781]; TRMT61B (IntAct/BioGRID) [PMID 29568061]; TRUB2 (BioGRID) [PMID 32877691]; TSFM (BioGRID) [PMID 32877691].
MRPL42 interacts with TTC1 (BioGRID) [PMID 33961781]; TUFM (BioGRID) [PMID 32877691]; UBA6 (BioGRID) [PMID 33961781]; USP19 (BioGRID) [PMID 33961781]; VRK1 (BioGRID) [PMID 33961781]; VWA8 (BioGRID) [PMID 32877691]; WDHD1 (BioGRID) [PMID 33961781]; YBX1 (BioGRID) [PMID 33961781, 35271311]; YBX2 (BioGRID) [PMID 33961781]; ZNF574 (BioGRID) [PMID 33961781]; ZRANB1 (BioGRID) [PMID 35944360].
MRPL42 is in a complex with DAP3 (CORUM) [PMID 14681386]; GADD45GIP1 (IntAct) [PMID 14681455, 25838379, 26789594, 27023846]; KGD4 (CORUM) [PMID 14681386]; LACTB (CORUM) [PMID 14681386]; MRPL1 (IntAct/CORUM) [PMID 14681386, 14681455, 25838379, 26789594, 27023846]; MRPL10 (IntAct/CORUM) [PMID 14681386, 14681455, 25838379, 26789594, 27023846]; MRPL11 (IntAct/CORUM) [PMID 14681386, 14681455, 25838379, 26789594, 27023846]; MRPL12 (IntAct/CORUM) [PMID 14681386, 14681455, 25838379, 26789594, 27023846]; MRPL13 (IntAct/CORUM) [PMID 14681386, 14681455, 25838379, 26789594, 27023846]; MRPL14 (IntAct/CORUM) [PMID 14681386, 14681455, 25838379, 26789594, 27023846]; MRPL15 (IntAct/CORUM) [PMID 14681386, 14681455, 25838379, 26789594, 27023846]; MRPL16 (IntAct/CORUM) [PMID 14681386, 14681455, 25838379, 26789594, 27023846]; MRPL17 (IntAct/CORUM) [PMID 14681386, 14681455, 25838379, 26789594, 27023846]; MRPL18 (IntAct/CORUM) [PMID 14681386, 14681455, 25838379, 26789594, 27023846]; MRPL19 (IntAct/CORUM) [PMID 14681386, 14681455, 25838379, 26789594, 27023846]; MRPL2 (IntAct/CORUM) [PMID 14681386, 14681455, 25838379, 26789594, 27023846]; MRPL20 (IntAct/CORUM) [PMID 14681386, 14681455, 25838379, 26789594, 27023846]; MRPL21 (IntAct/CORUM) [PMID 14681386, 14681455, 25838379, 26789594, 27023846]; MRPL22 (IntAct/CORUM) [PMID 14681386, 14681455, 25838379, 26789594, 27023846]; MRPL23 (IntAct/CORUM) [PMID 14681386, 14681455, 25838379, 26789594, 27023846]; MRPL24 (IntAct/CORUM) [PMID 14681386, 14681455, 25838379, 26789594, 27023846]; MRPL27 (IntAct/CORUM) [PMID 14681386, 14681455, 25838379, 26789594, 27023846]; MRPL28 (IntAct/CORUM) [PMID 14681386, 14681455, 25838379, 26789594, 27023846]; MRPL3 (IntAct/CORUM) [PMID 14681386, 14681455, 25838379, 26789594, 27023846]; MRPL30 (IntAct/CORUM) [PMID 14681386, 14681455, 25838379, 26789594, 27023846].
MRPL42 is in a complex with MRPL32 (IntAct/CORUM) [PMID 14681386, 14681455, 25838379, 26789594, 27023846]; MRPL33 (IntAct/CORUM) [PMID 14681386, 14681455, 25838379, 26789594, 27023846]; MRPL34 (IntAct/CORUM) [PMID 14681386, 14681455, 25838379, 26789594, 27023846]; MRPL35 (IntAct/CORUM) [PMID 14681386, 14681455, 25838379, 26789594, 27023846]; MRPL36 (IntAct/CORUM) [PMID 14681386, 14681455, 25838379, 26789594, 27023846]; MRPL37 (IntAct/CORUM) [PMID 14681386, 14681455, 25838379, 26789594, 27023846]; MRPL38 (IntAct/CORUM) [PMID 14681386, 14681455, 25838379, 26789594, 27023846]; MRPL39 (IntAct/CORUM) [PMID 14681386, 14681455, 25838379, 26789594, 27023846]; MRPL4 (IntAct/CORUM) [PMID 14681386, 14681455, 25838379, 26789594, 27023846]; MRPL40 (IntAct/CORUM) [PMID 14681386, 14681455, 25838379, 26789594, 27023846]; MRPL41 (IntAct/CORUM) [PMID 14681386, 14681455, 25838379, 26789594, 27023846]; MRPL43 (IntAct/CORUM) [PMID 14681386, 14681455, 25838379, 26789594, 27023846]; MRPL44 (IntAct/CORUM) [PMID 14681386, 14681455, 25838379, 26789594, 27023846]; MRPL45 (IntAct/CORUM) [PMID 14681386, 14681455, 25838379, 26789594, 27023846]; MRPL46 (IntAct/CORUM) [PMID 14681386, 14681455, 25838379, 26789594, 27023846]; MRPL47 (IntAct/CORUM) [PMID 14681386, 14681455, 25838379, 26789594, 27023846]; MRPL48 (IntAct/CORUM) [PMID 14681386, 14681455, 25838379, 26789594, 27023846]; MRPL49 (IntAct/CORUM) [PMID 14681386, 14681455, 25838379, 26789594, 27023846]; MRPL50 (IntAct/CORUM) [PMID 14681386, 14681455, 25838379, 26789594, 27023846]; MRPL51 (IntAct/CORUM) [PMID 14681386, 14681455, 25838379, 26789594, 27023846]; MRPL52 (IntAct/CORUM) [PMID 14681386, 14681455, 25838379, 26789594, 27023846]; MRPL53 (IntAct/CORUM) [PMID 14681386, 14681455, 25838379, 26789594, 27023846]; MRPL54 (IntAct/CORUM) [PMID 14681386, 14681455, 25838379, 26789594, 27023846]; MRPL55 (IntAct/CORUM) [PMID 14681386, 14681455, 25838379, 26789594, 27023846]; MRPL57 (IntAct) [PMID 14681455, 25838379, 26789594, 27023846].
MRPL42 is in a complex with MRPL58 (IntAct) [PMID 14681455, 25838379, 26789594, 27023846]; MRPL9 (IntAct/CORUM) [PMID 14681386, 14681455, 25838379, 26789594, 27023846]; MRPS10 (CORUM) [PMID 14681386]; MRPS11 (CORUM) [PMID 14681386]; MRPS12 (CORUM) [PMID 14681386]; MRPS14 (CORUM) [PMID 14681386]; MRPS15 (CORUM) [PMID 14681386]; MRPS16 (CORUM) [PMID 14681386]; MRPS17 (CORUM) [PMID 14681386]; MRPS18A (IntAct/CORUM) [PMID 14681386, 14681455, 25838379, 26789594, 27023846]; MRPS18B (CORUM) [PMID 14681386]; MRPS18C (CORUM) [PMID 14681386]; MRPS2 (CORUM) [PMID 14681386]; MRPS21 (CORUM) [PMID 14681386]; MRPS22 (CORUM) [PMID 14681386]; MRPS23 (CORUM) [PMID 14681386]; MRPS24 (CORUM) [PMID 14681386]; MRPS25 (CORUM) [PMID 14681386]; MRPS26 (CORUM) [PMID 14681386]; MRPS27 (CORUM) [PMID 14681386]; MRPS28 (CORUM) [PMID 14681386]; MRPS30 (IntAct/CORUM) [PMID 14681386, 14681455, 25838379, 26789594, 27023846]; MRPS31 (CORUM) [PMID 14681386]; MRPS33 (CORUM) [PMID 14681386]; MRPS34 (CORUM) [PMID 14681386].
MRPL42 is in a complex with MRPS35 (CORUM) [PMID 14681386]; MRPS5 (CORUM) [PMID 14681386]; MRPS6 (CORUM) [PMID 14681386]; MRPS7 (CORUM) [PMID 14681386]; MRPS9 (CORUM) [PMID 14681386].